U1 snRNP
Rattus norvegicus, Gene Ontology annotations

A ribonucleoprotein complex that contains small nuclear RNA U1, a heptameric ring of Sm proteins, as well as several proteins that are unique to the U1 snRNP, most of which remain associated with the U1 snRNA both while the U1 snRNP is free or assembled into a series of spliceosomal complexes.

Identifier: GO:0005685
Synonyms: snRNP U1
Parent terms: is a spliceosomal snRNP complex
Aspect: cellular component
Evidence codes: IBA biological aspect of ancestor; IDA direct assay; IEA electronic annotation; ISO sequence orthology; ISS sequence or structural similarity

Genes annotated directly (19):
- Snrnp70 (small nuclear ribonucleoprotein U1 subunit 70): part of, IDA PMID:16502463; IBA; IEA; ISO
- Snrpg (small nuclear ribonucleoprotein polypeptide G): part of, IDA PMID:16502463; IBA; ISO
- LOC120099250 (U1 small nuclear ribonucleoprotein C-like): part of, IEA; IBA
- Snrpn (small nuclear ribonucleoprotein polypeptide N): part of, IDA PMID:8371979; IBA; IEA
- Snrpa (small nuclear ribonucleoprotein polypeptide A): part of, IDA PMID:16502463; IBA; IEA; ISO
- Luc7l1 (LUC7 pre-mRNA splicing factor like 1): part of, IEA; IBA
- Snrpd3 (small nuclear ribonucleoprotein D3 polypeptide): part of, IDA PMID:16502463; ISO
- LOC120098617 (small nuclear ribonucleoprotein E-like): part of, IBA; IEA
- Snrpc (small nuclear ribonucleoprotein polypeptide C): part of, IDA PMID:16502463; IEA; ISS; IBA; 1 more
- Snrpepl2 (small nuclear ribonucleoprotein polypeptide E like 2): part of, IDA PMID:16502463; IEA; ISO
- ENSRNOG00000063412: part of, IBA; IEA
- Snrpgl1 (small nuclear ribonucleoprotein polypeptide G like 1): part of, IDA PMID:16502463; IBA; ISO
- Snrpd1 (small nuclear ribonucleoprotein D1 polypeptide): part of, IDA PMID:16502463; ISO
- Snrpf (small nuclear ribonucleoprotein polypeptide F): part of, IBA; IEA; ISO
- Snrpd2 (small nuclear ribonucleoprotein D2 polypeptide): part of, IDA PMID:16502463; IBA; ISO
- Snrpe (small nuclear ribonucleoprotein polypeptide E): part of, IDA PMID:16502463; IEA; ISO
- LOC108350623 (small nuclear ribonucleoprotein F-like): part of, IBA; IEA
- Luc7l2 (LUC7 pre-mRNA splicing factor like 2): part of, IEA; IBA
- Snrpb (small nuclear ribonucleoprotein polypeptides B and B1): part of, IDA PMID:8371979; ISS; IBA; IEA; 1 more

Genes annotated directly: part of, IEA (66):
- LOC120093291 (U1 spliceosomal RNA)
- LOC120093302 (U1 spliceosomal RNA)
- LOC120093313 (U1 spliceosomal RNA)
- LOC120093324 (U1 spliceosomal RNA)
- LOC120093335 (U1 spliceosomal RNA)
- LOC120093346 (U1 spliceosomal RNA)
- LOC120093379 (U1 spliceosomal RNA)
- LOC120093942 (U1 spliceosomal RNA)
- LOC120093953 (U1 spliceosomal RNA)
- LOC120093963 (U1 spliceosomal RNA)
- LOC120094884 (U1 spliceosomal RNA)
- LOC120094894 (U1 spliceosomal RNA)
- LOC120094905 (U1 spliceosomal RNA)
- LOC120094938 (U1 spliceosomal RNA)
- LOC120095385 (U1 spliceosomal RNA)
- LOC120095396 (U1 spliceosomal RNA)
- LOC120095407 (U1 spliceosomal RNA)
- LOC120095418 (U1 spliceosomal RNA)
- LOC120095751 (U1 spliceosomal RNA)
- LOC120095762 (U1 spliceosomal RNA)
- LOC120096461 (U1 spliceosomal RNA)
- LOC120096753 (U1 spliceosomal RNA)
- LOC120097291 (U1 spliceosomal RNA)
- LOC120097302 (U1 spliceosomal RNA)
- LOC120098041 (U1 spliceosomal RNA)
- LOC120098346 (U1 spliceosomal RNA)
- LOC120098443 (U1 spliceosomal RNA)
- LOC120099425 (U1 spliceosomal RNA)
- LOC120099436 (U1 spliceosomal RNA)
- LOC120099458 (U1 spliceosomal RNA)
- LOC120100156 (U1 spliceosomal RNA)
- LOC120100178 (U1 spliceosomal RNA)
- LOC120101288 (U1 spliceosomal RNA)
- LOC120101299 (U1 spliceosomal RNA)
- LOC120101310 (U1 spliceosomal RNA)
- LOC120101322 (U1 spliceosomal RNA)
- LOC120101333 (U1 spliceosomal RNA)
- LOC120101355 (U1 spliceosomal RNA)
- LOC120101379 (U1 spliceosomal RNA)
- LOC120101381 (U1 spliceosomal RNA)
- LOC120101383 (U1 spliceosomal RNA)
- LOC120102001 (U1 spliceosomal RNA)
- LOC120102023 (U1 spliceosomal RNA)
- LOC120102657 (U1 spliceosomal RNA)
- LOC120102668 (U1 spliceosomal RNA)
- LOC120102679 (U1 spliceosomal RNA)
- LOC120103202 (U1 spliceosomal RNA)
- LOC120103235 (U1 spliceosomal RNA)
- Luc7l-ps3 (LUC7 pre-mRNA splicing factor like, pseudogene 3)
- Luc7l3 (LUC7 pre-mRNA splicing factor like 3)
- Rnu1-136 (RNA, U1 small nuclear 136)
- Rnu1-140 (RNA, U1 small nuclear 140)
- Rnu1-149 (RNA, U1 small nuclear 149)
- Rnu1-24 (RNA, U1 small nuclear 24)
- Rnu1-39 (RNA, U1 small nuclear 39)
- Rnu1-80 (RNA, U1 small nuclear 80)
- Rnu1-83 (RNA, U1 small nuclear 83)
- Rnvu1-15 (RNA, variant U1 small nuclear 15)
- Rnvu1-17 (RNA, variant U1 small nuclear 17)
- Rnvu1-27 (RNA, variant U1 small nuclear 27)
- Rnvu1-2a (RNA, variant U1 small nuclear 2A)
- Rnvu1-33l1 (RNA, variant U1 small nuclear 33 like 1)
- Rnvu1-34 (RNA, variant U1 small nuclear 34)
- Rnvu1-4 (RNA, variant U1 small nuclear 4)
- Rnvu1-6 (RNA, variant U1 small nuclear 6)
- U1

Genes annotated directly: part of, IBA (4):
Snrpb2 LOC120100604 Snrpd3l1 Prpf39
